Gene list: CHRM5
Species: Homo sapiens
Database: Harmonizome dataset Pathway Commons Protein-Protein Interactions
Description: cholinergic receptor, muscarinic 5. The muscarinic cholinergic receptors belong to a larger family of G protein-coupled receptors. The functional diversity of these receptors is defined by the binding of acetylcholine and includes cellular responses such as adenylate cyclase inhibition, phosphoinositide degeneration, and potassium channel mediation. Muscarinic receptors influence many effects of acetylcholine in the central and peripheral nervous system. The clinical implications of this receptor are unknown; however, stimulation of this receptor is known to increase cyclic AMP levels. [provided by RefSeq, Jul 2008] (NCBI Entrez Gene Database, 1133)
Link: http://www.ncbi.nlm.nih.gov/gene/1133
Set type: interacting protein
Association: protein-protein associations from low-throughput or high-throughput protein-protein interaction data
Measurement: association by data aggregation

Genes (19):
GRK2 GRK5 PKN3 PRKCG GRK6 PRKCI PRKCZ PRKCB PRKCH GRK7 PRKCD GRK3 GRK4 PKN1 PRKCE PRKCQ PKN2 GPRASP1 PRKCA
